Disease: polycystic kidney disease 1
Species: Xenopus laevis
Database: Alliance of Genome Resources disease annotations
Description: A autosomal dominant polycystic kidney disease that has material basis in autosomal dominant inheritance of mutation in the PKD1 gene on chromosome 16p13.3.
Identifier: DOID:0110858
Synonyms: adult polycystic kidney disease type 1; adult polycystic kidney disease, type I; APKD1; PKD1; polycystic kidney disease type 1; polycystic kidney type 1, autosomal dominant disease
Parent terms: is a autosomal dominant polycystic kidney disease
Evidence codes: IEA electronic annotation

Associated genes (3):
- myc.L (MYC proto-oncogene, bHLH transcription factor L homeolog): marker via orthology, IEA based on MYC (Hsa)
- myc.S (MYC proto-oncogene, bHLH transcription factor S homeolog): marker via orthology, IEA based on MYC (Hsa)
- pkd1.L (polycystin 1, transient receptor potential channel interacting L homeolog): implicated via orthology, IEA based on PKD1 (Hsa)
